GO term: protein maturation
Species: Gallus gallus
Database: Gene Ontology annotations
Description: Any process leading to the attainment of the full functional capacity of a protein.
Identifier: GO:0051604
Parent terms: is a protein metabolic process; part of gene expression
Child terms with annotated genes: protein folding (146); peptide pheromone maturation (1); peptidyl-hypusine biosynthetic process (1); protein lipoylation (5); attachment of GPI anchor to protein (4); protein processing (106); protein activation cascade (10); CAAX-box protein maturation (3); GPI anchor remodelling (2); GPI anchored protein biosynthesis (29)
Aspect: biological process
Evidence codes: IBA biological aspect of ancestor; IEA electronic annotation; ISS sequence or structural similarity

Genes annotated directly (2):
- UBAC1 (UBA domain containing 1): involved in, IEA; ISS
- TESC (tescalcin): involved in, ISS

Genes annotated directly: involved in, IEA (36):
- MBTPS2 (membrane bound transcription factor peptidase, site 2)
- CASP3 (caspase 3)
- TSPAN15L (tetraspanin 15 like)
- GDPD2 (glycerophosphodiester phosphodiesterase domain containing 2)
- NAA16 (N(alpha)-acetyltransferase 16, NatA auxiliary subunit)
- CALR (calreticulin)
- A0A8V0YWF9
- AFG3L2 (AFG3 like matrix AAA peptidase subunit 2)
- FURIN (furin, paired basic amino acid cleaving enzyme)
- PRDM16 (PR/SET domain 16)
- MBTPS1 (membrane bound transcription factor peptidase, site 1)
- TMEM260 (transmembrane protein 260)
- TSPAN15 (tetraspanin 15)
- IMMP2L (inner mitochondrial membrane peptidase subunit 2)
- YAE1D1 (Yae1 domain containing 1)
- A0A8V0YXK2
- CASP8 (caspase 8)
- CASP18 (caspase 18)
- ZMPSTE24 (zinc metallopeptidase STE24)
- RNF123 (ring finger protein 123)
- CASP7 (caspase 7)
- CLN5 (ceroid-lipofuscinosis, neuronal 5)
- PAM (peptidylglycine alpha-amidating monooxygenase)
- HHAT (hedgehog acyltransferase)
- IMMP1L (inner mitochondrial membrane peptidase subunit 1)
- CIAO2A (cytosolic iron-sulfur assembly component 2A)
- GALNT2 (polypeptide N-acetylgalactosaminyltransferase 2)
- A0A8V0ZGA5
- CIAO1 (cytosolic iron-sulfur assembly component 1)
- A0A8V0XF68
- PMPCA (peptidase, mitochondrial processing alpha subunit)
- LGMN (legumain)
- CISD1 (CDGSH iron sulfur domain 1)
- CASP10 (caspase 10)
- NAA15 (N(alpha)-acetyltransferase 15, NatA auxiliary subunit)
- RHBDF2 (rhomboid 5 homolog 2)

Genes annotated directly: involved in, IBA (15):
A0A8V0YNQ4, BOLA3, CFD, CHCHD4, CISD3, CTSG, GZMK, GZMM, HM13, ISCA1, LOC100858579, LOC101750376, PRPH2, PRPH2L, PRSS57

Genes annotated directly: involved in, IBA; IEA (6):
AASDHPPT, CBWD1, GZMA, ISCA2, NAA10, NFU1

Genes annotated directly: involved in, IEA; IBA (8):
A0A8V1A741 CIAO2B LMF1 LMF2 MMS19 SEC11A SEC11C SPCS3

Further genes annotated to more specific terms (286):
GCSH, DNAJB11, TYSND1, GRPEL1, ST13, PIGP, CASP6, PDIA4, HYPK, ST14, CPD, PGAP3, HSPD1, PFDN6, TMPRSS9, DHH, AHSA2, FKBP9, TMPRSS11F, A0A8V0ZRY6, A0A8V0YJG8, LIPT1, PGGT1B, ERO1B, PIGV,
TMPRSS13, CCT3, PISD, ECE2, DOHH, TRAP1, TMPRSS15, ENTPD5, CTSH, RAP1GDS1, PFDN5, HSPA4L, HSPB2, PPIH, DNAJB12, PBDC1, HSPA2, BACE2, LONP2, HSPE1, DNAJB1, DNAJA1, CCT2, MKKS, CDC37,
LYRM7, CDC37L1, CRTAP, WDR83OS, UNC45B, SPG7, NCSTN, PMPCB, TELO2, CORIN, DNAJC7, LOC121107545, FNTA, TLL1, P4HB, IHH, ADAM19, PIGN, HSPA4, PIGK, TMPRSS3, TOR1A, RIC3, COX14, LONP1,
MASP1, FGG, PPID, YME1L1, F7, PPIL2, NKTR, A0A8V1AFM6, PCSK1, PCSK5, DPM1, PPIG, HSPB1, HSPH1, PIGG, CLGN, NDUFAB1, HSPA8, F9, PIGC, A0A8V0ZRL8, CALR3, PIGQ, PIGW, DNAJC5,
PDIA3, PPIF, OGT, PDIA2, TLL2, CCT5, ATG4A, LOC107048995, DNAJC3, ANPEP, BACE1, PIGZ, PIGS, PDCL2, SHH, REN, THBS1, FKBP1A, PIGL, LIAS, PDILT, ECEL1, ZPR1, RIC8A, PCSK9,
SLC30A8, PFDN4, FKBP8, PGAP2, GP9, MESDC2, PIGT, PIGO, CANX, MMP16, DNAJC2, CPZ, LIPT2, PLAT, BAG3, TMPRSS12, TCP1, F3, ATG4B, DNAJB2, TMPRSS6, PCSK7, ATP6AP2, HSPA5, SUMF2,
PPIL3, TBCD, CD74, PSENEN, PIGA, NUDC, CRYAA, COA3, GP5, LOC776067, CASP1, F12, CDC123, CPM, DNAJB5, CCT8, FKBP5, FN1, DNAJB4, APH1B, PPIA, ADAM17, CCT4, FKBP1B, ERP29,
YIPF5, QSOX2, KLKB1, NUDCD3, DNAJC18, GRPEL2, PCSK6, SCG5, ATG4C, UNC45A, MPPE1, FGL1B, PIGH, PCSK2, LOC107049500, QSOX1, PSEN1, HSP90AB1, LOC425431, TXNDC5, PPIB, CHORDC1, PPIL1, PIGX, SPRTN,
ERP44, CWC27, CLPX, F13A1, HSP90AA1, PGAP4, DNAJA2, PIGM, OMA1, KEL, LOC121108149, PIGU, A0A8V0ZS95, ARV1, CRYAB, DNAJB14, PIGY, PIGB, SDE2, DNAJA4, A0A8V0X6B3, HSPA14, P3H1, CFI, CLU,
AHSA1, NPPC, HSPA9, CTSL2, PLAU, ZMYND10, F13B, PTGES3, DNAJB6, PHEX, PTGES3L, HSP90B1, TM2D3, CPN1, LRRC27, SLC30A5, DNLZ, ACE, A0A8V0Z537, PIGF, NUDCD2, CASP2, MYRF, STOML2, CCT7,
FGA, DNAJB13, LOC101751669, MMEL1, LOC776719, PARL, PSEN2, CCT6A, SELENOF, PFDN1, DNAJC25, PDRG1, ENPEP, DNAJA3, PSMD9, C1R, LOC121107589, PPIE, FGB, PPIC, MEP1A, DNAJC10, CWH43, RIC8B, SDF2,
PREP, MYRFL, TMPRSS11D, ECE1, CPE, FKBP6, ADAM10, ERO1A, FKBP4, HSPA13, PRCP
